negative regulation of oocyte development (GO:0060283)
Caenorhabditis elegans, WormEnrichr library Coexpression Predicted GO Biological Process 2018

Set type: genes predicted for the term from their co-expression with genes already linked to it

Genes (200):
aat-5, abts-3, ace-2, acy-2, aex-3, aex-6, amt-3, avr-14, bar-1, bug-1, cab-1, cal-4, camt-1, ccb-1, ccch-1, cccp-1, cdk-14, cdka-1, ceh-14, cha-1, cho-1, ckr-2, clip-1, cmk-1, cpna-4,
cpna-5, daf-12, daf-37, daf-38, daf-4, daf-5, dgk-1, dhhc-2, dkf-2, dlk-1, dop-1, dop-2, dop-3, dop-5, dyc-1, dyn-1, eat-4, eat-6, egl-10, egl-19, egl-2, egl-21, egl-23, egl-3, egl-36,
egl-4, egl-8, F10E7.9, F21D12.3, F54C9.7, feh-1, flp-1, flp-18, flp-7, frm-3, gap-1, gar-1, gar-2, gbb-1, gbb-2, gcy-15, gcy-28, glc-3, glr-3, glr-5, gnrr-4, gpa-3, gpa-7, gpb-1, gpcp-1,
grk-2, hda-4, hif-1, hlh-11, hlh-30, ida-1, ist-1, jnk-1, jph-1, K09E9.4, K11H12.9, kcc-2, kcnl-2, kin-1, kin-29, kin-36, klu-1, klu-2, let-756, lgc-30, lgc-39, lgc-46, lgc-50, lgc-56, lin-14,
lin-18, lin-2, M03C11.1, madd-4, madf-9, marc-5, mbl-1, mca-3, mec-1, mec-18, mec-4, mef-2, mgl-2, mgl-3, mod-1, mrp-2, msi-1, nca-2, ncr-1, ncx-4, nep-2, nhr-6, nkb-1, nkb-3, nlg-1,
nlp-14, npr-16, npr-28, npr-3, odr-3, olrn-1, pat-12, pck-1, pde-1, pde-3, pde-4, pdfr-1, pkc-1, plc-1, ptl-1, qui-1, rab-3, rbf-1, rga-6, rimb-1, saeg-1, sbt-1, scd-2, scpl-1, slo-1,
slo-2, snf-3, snn-1, snt-1, snt-3, snt-4, snt-5, sta-1, syd-1, tag-180, tax-6, tbc-16, tbc-8, tmc-1, tom-1, tpa-1, trk-1, trp-1, trp-2, twk-17, twk-39, twnk-1, tyra-3, ubc-17, ubc-21,
unc-10, unc-103, unc-104, unc-11, unc-13, unc-14, unc-17, unc-18, unc-2, unc-25, unc-31, unc-36, unc-41, unc-43, unc-49, unc-51, unc-53, unc-58, unc-64, unc-7, unc-77, unc-79, unc-80, unc-9, zfh-2
